GO term: negative regulation of sodium ion import across plasma membrane
Species: Gallus gallus
Database: Gene Ontology annotations
Description: Any process that stops, prevents or reduces the frequency, rate or extent of sodium ion import across the plasma membrane.
Identifier: GO:1903783
Synonyms: down regulation of sodium ion import across plasma membrane; down-regulation of sodium ion import across plasma membrane; downregulation of sodium ion import across plasma membrane
Parent terms: is a negative regulation of sodium ion transmembrane transport; is a regulation of sodium ion import across plasma membrane
Regulates: negatively regulates sodium ion import across plasma membrane
Aspect: biological process
Evidence codes: IEA electronic annotation

Genes annotated directly (1):
- PCSK9 (proprotein convertase subtilisin/kexin type 9): involved in, IEA
